cytosolic large ribosomal subunit
Macaca mulatta, Gene Ontology annotations

The large subunit of a ribosome located in the cytosol.

Identifier: GO:0022625
Parent terms: is a large ribosomal subunit; part of cytosolic ribosome
Aspect: cellular component
Evidence codes: IBA biological aspect of ancestor; IEA electronic annotation

Genes annotated directly (3):
- RPL7A (ribosomal protein L7a): part of, IEA; IBA
- RPL19 (ribosomal protein L19): part of, IEA; IBA
- RPL3L (ribosomal protein L3 like): part of, IEA; IBA

Genes annotated directly: part of, IBA (81):
A0A1D5Q6B6, A0A1D5Q9Q2, A0A1D5QKP7, A0A1D5QQN2, A0A1D5QTI7, A0A1D5QVT1, A0A1D5R9V0, A0A5F7Z8J8, A0A5F7Z8N6, A0A5F7ZAE3, A0A5F7ZBU0, A0A5F7ZK49, A0A5F7ZMM2, A0A5F7ZN65, A0A5F7ZRJ2, A0A5F7ZSJ7, A0A5F7ZXZ8, A0A5F8A1K2, A0A5F8A1R6, A0A5F8A401, A0A5F8A6F1, A0A5F8A6X4, A0A5F8A726, A0A5F8AAV9, A0A5F8ABB8,
A0A5F8ACU3, A0A5F8ACZ9, A0A5F8ADS7, A0A5F8AEM8, A0A5F8AHB1, A0A5F8AHF7, A0A5F8AKE5, A0A5F8AR04, A0A5F8AV28, F6SB08, F6TYF1, F6W0F3, F6WSW4, F6Y2W7, F7D723, F7ELU1, F7FBJ0, F7G7L4, F7GU88, F7GX65, F7HLU4, F7HPA0, LOC114669857, LOC693573, LOC696134,
LOC698713, LOC699375, LOC700872, LOC703648, LOC704510, LOC706496, LOC707414, LOC709201, LOC710287, LOC711174, LOC712987, LOC717246, LOC719242, LOC720019, RPL10, RPL12, RPL13A, RPL17, RPL18A, RPL23, RPL23A, RPL27A, RPL28, RPL3, RPL31,
RPL36AL, RPL37A, RPL4, RPL6, RPL7L1, RPL8

Genes annotated directly: part of, IBA; IEA (31):
- RPL18 (ribosomal protein L18)
- RPL26 (ribosomal protein L26)
- F7HLL9
- RPL30 (ribosomal protein L30)
- RPLP1 (ribosomal protein lateral stalk subunit P1)
- RPL35 (ribosomal protein L35)
- RPL7 (ribosomal protein L7)
- RPL34 (ribosomal protein L34)
- LOC107000809 (large ribosomal subunit protein eL39)
- RPL10L (ribosomal protein L10 like)
- RPL5 (ribosomal protein L5)
- RPL14 (ribosomal protein L14)
- RPL35A (ribosomal protein L35a)
- LOC713991 (ribosomal protein, large, P1-like)
- RPL13 (ribosomal protein L13)
- F7DZT6
- RPL32 (ribosomal protein L32)
- RPL10A (ribosomal protein L10a)
- A0A1D5QLL8
- RPL24 (ribosomal protein L24)
- RPL15 (ribosomal protein L15)
- F7GMK6
- F7HDW5
- RPL9 (ribosomal protein L9)
- RPL36 (ribosomal protein L36)
- RPL38 (ribosomal protein L38)
- F7EK10
- A0A5F7Z703
- F7GE93
- RPL27 (ribosomal protein L27)
- F7HNN5

Genes annotated directly: part of, IEA (4):
- RPL22 (ribosomal protein L22)
- RPLP2 (ribosomal protein lateral stalk subunit P2)
- UBA52 (ubiquitin A-52 residue ribosomal protein fusion product 1)
- ZCCHC17 (zinc finger CCHC-type containing 17)
